# abnormal RNA metabolic process

Organism: Schizosaccharomyces pombe
Source: PomBase single-locus phenotype annotations

A cellular process phenotype in which a protein metabolic process is abnormal. An RNA metabolic process is a series of chemical reactions and pathways involving any type of RNA.

Genes whose perturbation gives this phenotype (1):
- mmi1 (YTH family RNA-binding protein Mmi1): mmi1delta (deletion, transcript expression level) PMID:24493644

Further genes annotated to more specific terms (19):
dhp1 sen1 lsm1 prs1 rpc37 swd22 snu32 edc3 xap5 rpc2 nrs1 pdc1 rpc11 pht1 reb1 pac1 sla1 pdc2 snu2

Identifier: FYPO:0004851
Synonyms: abnormal RNA metabolism
Parent terms: is a RNA metabolism phenotype; is a abnormal metabolic process
Child terms with annotated genes: abnormal deadenylation-independent decapping of nuclear-transcribed mRNA (4); abnormal transcription termination (12); abnormal tRNA aminoacylation (3)
